Organism: Sus scrofa
Source: Gene Ontology annotations
Aspect: biological process
Evidence codes: IEA electronic annotation; ISS sequence or structural similarity

Genes annotated directly (2):
- PLCZ: involved in, ISS
- PLCZ1 (phospholipase C zeta 1): involved in, IEA

Further genes annotated to more specific terms (6):
- ASTL (astacin like metalloendopeptidase)
- MYH9 (myosin heavy chain 9)
- NPR2 (natriuretic peptide receptor 2)
- PLAT (plasminogen activator, tissue type)
- ZP2 (zona pellucida glycoprotein 2)
- ZP4 (zona pellucida glycoprotein 4)

GO term: egg activation
The process in which the egg becomes metabolically active, initiates protein and DNA synthesis and undergoes structural changes to its cortex and/or cytoplasm.
Identifier: GO:0007343
Parent terms: is a cell activation; part of single fertilization
Child terms with annotated genes: activation of meiosis involved in egg activation (1); prevention of polyspermy (5); positive regulation of cytosolic calcium ion concentration involved in egg activation (2)
